Gene list: regulation of megakaryocyte differentiation
Species: Homo sapiens
Database: Harmonizome dataset GO Biological Process Annotations 2023
Description: Any process that modulates the frequency, rate or extent of megakaryocyte differentiation. (Gene Ontology, GO_0045652)
Link: http://amigo.geneontology.org/amigo/term/GO_0045652
Set type: biological process
Association: gene-biological process associations from curated gene annotations
Measurement: association by literature curation

Genes (20):
TESC, L3MBTL1, THPO, RBM15, MYB, MEF2C, H4C9, MTURN, HMGB2, PRMT6, CNOT4, SCIN, PITHD1, PRMT1, CIB1, RAB7B, PF4, ZNF16, EIF6, FAXDC2
